# PTAR1

Organism: Homo sapiens
Source: miEAA, NPInter precursor

microRNAs (2):
- hsa-mir-206
- hsa-mir-30c-1
